GOCC_MITOTIC_COHESIN_COMPLEX
Homo sapiens, MSigDB 2026.2.Hs, GO cellular component

mitotic cohesin complex

Exact source: GO:0030892

Members (6):
RAD21, SGO1, SGO2, SMC1A, SMC3, STAG2
